Gene set: Q8AZK7
Species: Homo sapiens
Database: Harmonizome dataset Virus MINT Protein-Viral Protein Interactions
Description: viral protein derived from Epstein-Barr virus (strain GD1) (Virus MINT)
Set type: viral protein
Association: protein-viral protein associations from curated protein interaction studies
Measurement: association by literature curation

Genes (118):
RSL1D1, DNAJB5, RPS3A, GCN1, NIPSNAP2, PSMB6, SERBP1, RPL23, ALDH1B1, DDX5, RPL13, DDX17, HNRNPK, RPS16, HSPA1A, RFC3, RCN2, PSMA3, RPL18, RPL8, UBC, QARS, HNRNPA0, CDK1, NONO,
H2BC5, RPL12, RPS13, HNRNPD, SLC25A6, MAGED1, RCN1, RPS8, RPL17-C18orf32, RAD50, RPS9, DHX9, SRSF1, PSMD2, MLF2, SEC16A, HNRNPCL1, PCCA, PTBP1, TNNT3, RPS2, SNRNP200, EPRS1, TUBB, H1-10,
IARS1, BAG2, AKAP8L, TIMM50, RPL7A, CAD, EIF3B, SEC13, SF3B2, SNRPA, SF3B1, RPL31, HAX1, CLTC, PCCB, UBR5, PCBP2, RPL22, HNRNPAB, LDHB, SFPQ, ILF3, HNRNPA2B1, RUVBL2, FLNC,
RPS18, XPOT, PSMC2, KHDRBS1, HSPA5, P4HA2, IQGAP2, RPS23, NUP93, CSE1L, NIPSNAP1, HNRNPA1, SET, HNRNPU, NUCLEOLIN, HSPA8, SSBP1, CAPZA1, HSPB1, TUBA1B, RPS6, HNRNPM, RPL7, GLUD1, RUVBL1,
CLPX, SNRPB2, XRCC5, DARS1, PRPF8, RPS17, RPL10, HNRNPR, SNRPD2, DNAJB1, HSPD1, H1-3, GRPEL1, WDR77, RPL9, LRPPRC, DNAJB6, SYNCRIP
